Organism: Mus musculus
Source: Mouse Genome Informatics, Mammalian Phenotype annotations of single-gene genotypes

Genes whose perturbation gives this phenotype (14):
- Ace2 (angiotensin converting enzyme 2): Ace2<em1(ACE2)Yowa>/Ace2<em1(ACE2)Yowa> PMID:32485164
- Bid (BH3 interacting domain death agonist): Bid<tm1Sjk>/Bid<tm1Sjk> PMID:16537427
- Cby1 (chibby family member 1, beta catenin antagonist): Cby1<tm1Ktkm>/Cby1<tm1Ktkm> PMID:21049041
- Cited2 (Cbp/p300-interacting transactivator, with Glu/Asp-rich carboxy-terminal domain, 2): Cited2<tm1Ycy>/Cited2<tm1Ycy> PMID:18358466
- Epas1 (endothelial PAS domain protein 1): Epas1<tm1Pec>/Epas1<tm1Pec> PMID:12053176
- Hspa5 (heat shock protein family A (Hsp70) member 5): Hspa5<tm1Aoe>/Hspa5<tm1Aoe> PMID:17464327
- Nfib (nuclear factor I/B): Nfib<tm1Hsch>/Nfib<tm1Hsch> PMID:11850179
- Nkx2-1 (NK2 homeobox 1): Nkx2-1<tm1Jaw>/Nkx2-1<tm1Jaw> PMID:12829717
- Nr3c1 (nuclear receptor subfamily 3, group C, member 1): Nr3c1<tm1Gsc>/Nr3c1<tm1Gsc> PMID:14578211
- S1pr3 (sphingosine-1-phosphate receptor 3): S1pr3<tm1Jch>/S1pr3<tm1Jch> PMID:15968000
- Sftpc (surfactant associated protein C): Sftpc<tm1Swg>/Sftpc<tm1Swg> PMID:12519727
- Tmem38b (transmembrane protein 38B): Tmem38b<tm1Hta>/Tmem38b<tm1Hta> PMID:19515693
- Trip11 (thyroid hormone receptor interactor 11): Trip11<Gt(AJ0490)Wtsi>/Trip11<Gt(AJ0490)Wtsi> PMID:19112494
- Trps1 (transcriptional repressor GATA binding 1): Trps1<tm1.1Shiv>/Trps1<tm1.1Shiv> PMID:12446778

Further genes annotated to more specific terms (51):
- Snx5 (sorting nexin 5)
- Errfi1 (ERBB receptor feedback inhibitor 1)
- Nos3 (nitric oxide synthase 3, endothelial cell)
- Mcrip1 (MAPK regulated corepressor interacting protein 1)
- Npc1 (NPC intracellular cholesterol transporter 1)
- Tgfb3 (transforming growth factor, beta 3)
- Gli2 (GLI-Kruppel family member GLI2)
- Atp23 (ATP23 metallopeptidase and ATP synthase assembly factor homolog)
- Npc2 (NPC intracellular cholesterol transporter 2)
- Tcf21 (transcription factor 21)
- Lipa (lipase A, lysosomal acid type)
- Hsd11b1 (hydroxysteroid 11-beta dehydrogenase 1)
- Hbegf (heparin-binding EGF-like growth factor)
- Pthlh (parathyroid hormone-like peptide)
- Fstl1 (follistatin-like 1)
- Mapk6 (mitogen-activated protein kinase 6)
- Hps1 (HPS1, biogenesis of lysosomal organelles complex 3 subunit 1)
- Rcn3 (reticulocalbin 3, EF-hand calcium binding domain)
- Ccn2 (cellular communication network factor 2)
- Egfr (epidermal growth factor receptor)
- Wfdc2 (WAP four-disulfide core domain 2)
- Gyg1 (glycogenin 1)
- Lyz2 (lysozyme 2)
- Bmper (BMP-binding endothelial regulator)
- Pdpn (podoplanin)
- Golga2 (golgin A2)
- Ndst1 (N-deacetylase/N-sulfotransferase (heparan glucosaminyl) 1)
- Abca12 (ATP-binding cassette, sub-family A member 12)
- Abca3 (ATP-binding cassette, sub-family A member 3)
- Cldn18 (claudin 18)
- Hoxa5 (homeobox A5)
- Cav1 (caveolin 1, caveolae protein)
- Igf1 (insulin-like growth factor 1)
- Nabp2 (nucleic acid binding protein 2)
- Emb (embigin)
- Cyp1a2 (cytochrome P450, family 1, subfamily a, polypeptide 2)
- Cebpa (CCAAT/enhancer binding protein alpha)
- Sftpd (surfactant associated protein D)
- Lhx4 (LIM homeobox protein 4)
- Wnt7b (WNT family member 7B)
- Lamp3 (lysosomal-associated membrane protein 3)
- Dhcr7 (7-dehydrocholesterol reductase)
- Lrrk2 (leucine-rich repeat kinase 2)
- Ptges3 (prostaglandin E synthase 3)
- Atg101 (autophagy related 101)
- Rab38 (RAB38, member RAS oncogene family)
- Copa (coatomer protein complex subunit alpha)
- Hopx (HOP homeobox)
- Lyst (lysosomal trafficking regulator)
- Adgrf5 (adhesion G protein-coupled receptor F5)
- Sftpb (surfactant associated protein B)

Phenotype: abnormal pulmonary alveolus epithelial cell morphology
any structural anomaly of the cells lining the alveoli
Identifier: MP:0002273
Synonyms: abnormal alveolar epithelial cells morphology; abnormal lung epithelial cells morphology; abnormal pneumocyte morphology; abnormal pneumonocyte morphology; abnormal respiratory alveolar epithelial cell morphology; abnormal respiratory alveolus epithelial cell morphology
Parent terms: is a abnormal pulmonary alveolus epithelium morphology; is a abnormal pulmonary alveolar parenchyma morphology
Child terms with annotated genes: abnormal type I pneumocyte morphology (13); abnormal type II pneumocyte morphology (55)
